cell maturation (GO:0048469)
Rattus norvegicus, miEAA, GO Annotations indirect mature

microRNAs (9):
- rno-miR-150-5p
- rno-miR-182
- rno-miR-200a-3p
- rno-miR-203a-3p
- rno-miR-214-3p
- rno-miR-27a-5p
- rno-miR-29a-3p
- rno-miR-29b-3p
- rno-miR-503-5p
